Mature type I alveolar pneumocyte, Lung
Mus musculus, CellMarker 2.0

Papers: Inflammatory Signals Induce AT2 Cell-Derived Damage-Associated Transient Progenitors that Mediate Alveolar Regeneration. Cell stem cell 2020 (PMID 32750316)
Tissue: Lung
Condition: normal

Marker genes (4):
- Aqp5 (aquaporin 5): experiment (PMID 32750316)
- Cav1 (caveolin 1, caveolae protein): reported as Cav-1; experiment (PMID 32750316)
- Spock2 (sparc/osteonectin, cwcv and kazal-like domains proteoglycan 2): experiment (PMID 32750316)
- Vegfa (vascular endothelial growth factor A): experiment (PMID 32750316)
